# Hereditary sensory and autonomic neuropathy type 8 ORPHA:478664

Organism: Homo sapiens
Source: Enrichr library Orphanet Augmented 2021
Set type: genes associated with a disease
Resource: http://www.orphadata.org/

Genes (101):
- TOMM40 (translocase of outer mitochondrial membrane 40)
- PRMT1 (protein arginine methyltransferase 1)
- ONECUT2 (one cut homeobox 2)
- EPOP (elongin BC and polycomb repressive complex 2 associated protein)
- TMEM52 (transmembrane protein 52)
- HOXC13 (homeobox C13)
- NPAS1 (neuronal PAS domain protein 1)
- PKMYT1 (protein kinase, membrane associated tyrosine/threonine 1)
- GPRIN1 (G protein regulated inducer of neurite outgrowth 1)
- ADAM11 (ADAM metallopeptidase domain 11)
- BRME1 (break repair meiotic recombinase recruitment factor 1)
- CATSPERQ (catsper channel auxiliary subunit theta)
- DLX1 (distal-less homeobox 1)
- HES6 (hes family bHLH transcription factor 6)
- RNASEH2A (ribonuclease H2 subunit A)
- NME1 (NME/NM23 nucleoside diphosphate kinase 1)
- ACTL8 (actin like 8)
- HES7 (hes family bHLH transcription factor 7)
- DLX2 (distal-less homeobox 2)
- CHRNA5 (cholinergic receptor nicotinic alpha 5 subunit)
- SAC3D1 (SAC3 domain containing 1)
- FIBCD1 (fibrinogen C domain containing 1)
- NXPH4 (neurexophilin 4)
- TUBG1 (tubulin gamma 1)
- PYCR1 (pyrroline-5-carboxylate reductase 1)
- CBX8 (chromobox 8)
- DUSP9 (dual specificity phosphatase 9)
- C19orf73 (chromosome 19 open reading frame 73)
- SMIM45 (small integral membrane protein 45)
- RNF224 (ring finger protein 224)
- GBX2 (gastrulation brain homeobox 2)
- PRDM12 (PR/SET domain 12)
- PAICS (phosphoribosylaminoimidazole carboxylase and phosphoribosylaminoimidazolesuccinocarboxamide synthase)
- ZIC2 (Zic family zinc finger 2)
- CCT3 (chaperonin containing TCP1 subunit 3)
- CCNB1 (cyclin B1)
- PLK1 (polo like kinase 1)
- CDCA5 (cell division cycle associated 5)
- PIERCE1 (piercer of microtubule wall 1)
- ELAVL1 (ELAV like RNA binding protein 1)
- ASIC1 (acid sensing ion channel subunit 1)
- C1QL4 (complement C1q like 4)
- KPNA2 (karyopherin subunit alpha 2)
- ATOH7 (atonal bHLH transcription factor 7)
- PPFIA3 (PPFI scaffold protein A3)
- RECQL4 (RecQ like helicase 4)
- RAC3 (Rac family small GTPase 3)
- MRPS2 (mitochondrial ribosomal protein S2)
- UBE2T (ubiquitin conjugating enzyme E2 T)
- CDC25A (cell division cycle 25A)
- TEDC2 (tubulin epsilon and delta complex 2)
- CBX2 (chromobox 2)
- CCT7 (chaperonin containing TCP1 subunit 7)
- FOXD4 (forkhead box D4)
- RGS9BP (regulator of G protein signaling 9 binding protein)
- TRIP13 (thyroid hormone receptor interactor 13)
- CSPG5 (chondroitin sulfate proteoglycan 5)
- ASPNAT (aspartate N-acetyltransferase)
- CTXN1 (cortexin 1)
- FOXO6 (forkhead box O6)
- SOX12 (SRY-box transcription factor 12)
- DNAAF3 (dynein axonemal assembly factor 3)
- CDT1 (chromatin licensing and DNA replication factor 1)
- CENPA (centromere protein A)
- EFNA3 (ephrin A3)
- TSSK5P (testis specific serine kinase 5, pseudogene)
- AMH (anti-Mullerian hormone)
- MANEAL (mannosidase endo-alpha like)
- CAMK2N2 (calcium/calmodulin dependent protein kinase II inhibitor 2)
- TROAP (trophinin associated protein)
- CDC20 (cell division cycle 20)
- PIMREG (PICALM interacting mitotic regulator)
- UBE2S (ubiquitin conjugating enzyme E2 S)
- H2AX (H2A.X variant histone)
- SAPCD2 (suppressor APC domain containing 2)
- EEF1A2 (eukaryotic translation elongation factor 1 alpha 2)
- RTN4RL2 (reticulon 4 receptor like 2)
- TONSL (tonsoku like, DNA repair protein)
- DBIL5P (diazepam binding inhibitor-like 5, pseudogene)
- E2F1 (E2F transcription factor 1)
- FAM171A2 (family with sequence similarity 171 member A2)
- MCM2 (minichromosome maintenance complex component 2)
- TGFBR3L (transforming growth factor beta receptor 3 like)
- CBARP (CACN subunit beta associated regulatory protein)
- ANKRD13B (ankyrin repeat domain 13B)
- KREMEN2 (kringle containing transmembrane protein 2)
- MNX1 (motor neuron and pancreas homeobox 1)
- SLC25A10 (solute carrier family 25 member 10)
- TEX19 (testis expressed 19)
- GEMIN8P4 (gem nuclear organelle associated protein 8 pseudogene 4)
- GNG13 (G protein subunit gamma 13)
- TRAP1 (TNF receptor associated protein 1)
- CDH24 (cadherin 24)
- NOLC1 (nucleolar and coiled-body phosphoprotein 1)
- SYNGR4 (synaptogyrin 4)
- ASPHD1 (aspartate beta-hydroxylase domain containing 1)
- FAM131C (family with sequence similarity 131 member C)
- MCIDAS (multiciliate differentiation and DNA synthesis associated cell cycle protein)
- VGF (VGF nerve growth factor inducible)
- PGAM5 (PGAM family member 5, mitochondrial serine/threonine protein phosphatase)
- CCNF (cyclin F)
